Organism: Homo sapiens
Source: DisGeNET, all sources
Class: Neoplastic Process

Score 0.3 or more (36):
- ALOX5 (arachidonate 5-lipoxygenase)
- APC (APC regulator of Wnt signaling pathway)
- ATP1A1 (ATPase Na+/K+ transporting subunit alpha 1)
- ATP2A3 (ATPase sarcoplasmic/endoplasmic reticulum Ca2+ transporting 3)
- ATP2B3 (ATPase plasma membrane Ca2+ transporting 3)
- BCL2 (BCL2 apoptosis regulator)
- BCL2L1 (BCL2 like 1)
- CACNA1D (calcium voltage-gated channel subunit alpha1 D)
- CTNNB1 (catenin beta 1)
- CYP1B1 (cytochrome P450 family 1 subfamily B member 1)
- GJA1 (gap junction protein alpha 1)
- GJB1 (gap junction protein beta 1)
- IGF1 (insulin like growth factor 1)
- KCNJ5 (potassium inwardly rectifying channel subfamily J member 5)
- KRAS (KRas proto-oncogene, GTPase)
- MTRR (5-methyltetrahydrofolate-homocysteine methyltransferase reductase)
- MUC2 (mucin 2, oligomeric mucus/gel-forming)
- NF1 (neurofibromin 1)
- PRL (prolactin)
- PTMA (prothymosin alpha)
- SELENOP (selenoprotein P)
- SLC19A1 (solute carrier family 19 member 1)
- TCN2 (transcobalamin 2)
- TP53 (tumor protein p53)
- TSHR (thyroid stimulating hormone receptor)
- TXNRD1 (thioredoxin reductase 1)
- VHL (von Hippel-Lindau tumor suppressor)
- AIP (AHR interacting HSP90 co-chaperone)
- ABCG2 (ATP binding cassette subfamily G member 2 (JR blood group))
- SUZ12 (SUZ12 polycomb repressive complex 2 subunit)
- AMACR (alpha-methylacyl-CoA racemase)
- TRPM7 (transient receptor potential cation channel subfamily M member 7)
- MIR144 (microRNA 144)
- MIR345 (microRNA 345)
- MIR425 (microRNA 425)
- MIR497 (microRNA 497)

Score below 0.1, mostly text-mined (3):
- OGG1 (8-oxoguanine DNA glycosylase)
- KMT2C (lysine methyltransferase 2C)
- FYRD1 (FYRN and FYRC domains INO80 complex interactor 1)

Disease: Papillary adenoma
UMLS: C0205650
